GO term: vitamin K metabolic process
Species: Xenopus laevis
Database: Gene Ontology annotations
Description: The chemical reactions and pathways involving any of the forms of vitamin K, quinone-derived vitamins which are involved in the synthesis of blood-clotting factors in mammals. Vitamin K substances share a methylated naphthoquinone ring structure and vary in the aliphatic side chains attached to the molecule.
Identifier: GO:0042373
Synonyms: vitamin K metabolism
Parent terms: is a ketone metabolic process
Aspect: biological process
Evidence codes: IEA electronic annotation; ISS sequence or structural similarity

Genes annotated directly (1):
- aifm2.S (AIF family member 2 S homeolog): acts upstream of or within, ISS

Genes annotated directly: acts upstream of or within, IEA (4):
nqo1.L, vkorc1.S, vkorc1l1.L, vkorc1l1.S
